Organism: Homo sapiens
Source: GTRD 20.06 (part 1 of 2)
Method: at least one ChIP-seq meta-cluster of the factor in the promoter, -1000 to +100 bp from the transcription start site

Bound genes (4805):
TIGD4 LMTK2 CUL5 ARL1 MCUR1 UTP23 ENSG00000272721 ENSG00000258311 ZNF207 ZBED4 STARD3NL APPBP2 ENSG00000228175 UQCRC2 BAZ1A-AS1 AC002310.4 PDHX NFYB BAP1 ZNF544 ZBTB6 SSU72-AS1 ARHGEF19 AGBL4-AS1 ATXN2
LYRM7 SMS RUVBL1 BCAS2 NOSIP YARS2 WT1 SKIL ENSG00000262001 AGBL5 SIAH1 ARL4A MGAT5B TAS1R1 OSBPL9 INHA MPDU1 PRPF38A MRPL53 HNRNPM WIPF2 CDC27 LHFPL2 FGD6 PIAS1
AL358933.1 ARRDC3 BAZ2B LRR1 GAPVD1 RNF7 RICTOR LOC105274304 ESYT2 PIP4K2B GIN1 ETS2 B3GALT6 MIR4710 ENSG00000270607 TXNDC11 ZNF449 EIF4B CDC42BPA NIPA1 MRPS28 GBA1LP AC004908.2 ACADM ZNF830
ARIH1 SHARPIN STARD6 SH2D6 PIP5K1C ENSG00000237978 PPA1 UQCR10 ENSG00000257800 MIR7-3 RAB40C TNS1 MRPL42 BMS1 TULP3 MFAP1 CCL26 CYB5R3 LDHB AP2M1 CPNE1 RABGAP1L RPS11 TBC1D15 THOC2
MRPS30 GET3 ZNF106 NUP205 SNHG1 IRF6 NR1H3 CASP10 LHPP ENSG00000132204 TGOLN2 HINT1 MZT2A H2BC12 PARP3 RPS20 COP1 MALAT1 YAE1 ENSG00000235354 JUND NDUFAF3 CYP51A1 PTMA ANKRD13C
KIAA0586 NOCT ARRDC2 AC008760.2 DYRK1B CCDC22 PAQR9 INAFM1 DLEU2 SNRPD2 CHD3 AL357078.1 USP34 SLC4A1AP ISY1-RAB43 YBX1 ENSG00000257818 DHX40 CCNH AC004895.1 PHF3 ATF3 C11orf65 TATDN1 CAMKK2
TMEM11 KIFC3 SDHAP1 ITPK1 ENSG00000278077 CCT6P3 OCIAD1 ANAPC10 ELP4 ENSG00000267532 RNF19A ARHGEF25 ENSG00000223797 ALG11 ENSG00000275613 USP39 TBK1 NFS1 DPM1 NUP50 SEPHS2 CHKB ZNF217 SLX9 C6orf62
LINC00879 ZNF426-DT GPRC5C BMERB1 CHTOP DCAF15 PRH1-PRR4 FBXO38 TCF25 MUS81 S100P RPS6KA5 BABAM1 POM121 C17orf58 STK26 BRD2 PAGR1 CAPS2 STUB1 GTPBP3 H2AC20 CFAP58 COPZ1 RNA5SP75
AC005523.1 GART ENSG00000244239 TAX1BP3 LOC124904695 RSAD1 RAB5IF TDG TTLL4 COMT LARS2 MED1 ACTMAP ENSG00000254483 MIR196A1 EDC3 CAMKK1 ENSG00000124224 LRRC36 LOC101928053 CFL1P1 SOCS2 MAN2A2 HMGN2 ATP6V1B2
ZNF75D ENSG00000263307 NAPEPLD MEX3B SMG1P3 CCDC192 MIR4713HG H2AC25 ENSG00000260778 ENSG00000239523 STN1 MGAT3 CCNE2 SLC5A6 UQCC2 PRMT5 PSMA4 ALPL ENSG00000261886 UBE2Q2 EMC6 ENSG00000237945 GPATCH3 FBXW7 KRCC1
TLE5 KHSRP SH2B1 NR3C2 MALSU1 USP22 BCL7A AP003419.3 HMG20A ATRAID SAYSD1 EMC3 N4BP2L2 PPP1R12B ATP13A3 EPM2A-DT AC084018.2 ENSG00000272869 SNX30-DT COX7A2 ATF1 ENSG00000255073 NCR3 ITSN2 ALG13
ENSG00000237118 C2orf42 ATP6V1A ST7L TBC1D24 DNAJB4 RMI2 PCCB FASTKD2 AC009961.1 NIP7 EPC1 BICD2 PUF60 CCNG1 PSMA3-AS1 LINC00629 HNRNPR PRRC2A CCNL1 LOC101928525 SLC39A3 LINC03008 HSPG2 GUCD1
ITGAE CREBL2 MRPL15 COX10 ENSG00000258674 LOC105369167 ENSG00000257221 NEU1 LRRFIP2 NDUFV2 ELOVL5 PHKB THAP4 RRP1B YIPF2 STMN3 APC INTS13 ENSG00000256514 CYTOR RAD1 PCK2 TIGD6 AC145285.3 YWHAG
DDX3X LINC01090 ENSG00000259788 MPP1 BCL3 CREB1 CFAP95 PPP1R9B SENP5 TGIF2-RAB5IF ZNF121 SNORD12C CCDC183-AS1 ACBD3 C17orf75 DAG1 KLHDC1 CCDC88A IL40 ATP8B2 TIMM9 SRRM1 BLTP1 MRPS35 KXD1
ANK3 ENSG00000258924 FTX ATF5 SRC AC092468.1 PLCXD1 MSL1 PSMC4 UBTF SDCBP2 LOC101928893 MED12 MRM2 ST6GAL1 TSC1 TMEM62 VTA1 FAM27B TASOR2 AC009570.1 RPS10 AC073508.3 SCAANT1 RIMBP3
TMEM41A AP3B2 DCTN6-DT EIF5 HDAC8 DBP AKAP3 GNA15-DT TMC8 RCSD1 TRAF3IP2-AS1 CD63 RAF1 LINC01825 LCLAT1 UQCC1 RARS2 BROX KMT2E RAB7A CCNK FOXA3 CS RNVU1-26 ENSG00000272562
ATAD5 GATC SGK2 IL10RA CHD6 ENSG00000280129 EMP3 ENSG00000181222 AC003102.1 RNF25 AC012150.1 PCIF1 MNAT1 STXBP2 AL049597.2 LOC124900339 C9orf163 ENSG00000283590 VARS2 SLC25A53 ACAP2 GTF2IRD1P1 AC005537.1 DDX39B PYGM
ZNF337-AS1 NME1 PPA2 AHDC1 COX10-DT CCT3 RNU2-17P SNRPE KRR1 HMBOX1 CDC73 RAB21 ENSG00000283618 CPEB2-DT AC016738.1 ERP29 FKRP ENSG00000267733 PPP2R3C RRP36 CLIC2 MIS18A VPS13B-DT GPR107 REPS1
DUSP12 PDIK1L NFATC3 MRPS14 ZNF430 AC005332.4 GSK3B-DT ENSG00000263551 CRADD LINC01275 ARHGEF37 GPBP1 METTL1 DLG1 EEF2 GCFC2 RHOF NUDT1 HOOK2 IBA57 TSSK6 SNORD43 ENSG00000255517 FABP5P3 SNORD1C
NDUFB3 NSFL1C NFATC2IP AASDH TNRC6C ROCK1 CCDC15 PEX1 WDFY3-AS2 PRMT1 KDM6A KIF16B BRCC3 ZNF668 SLC1A5 TLK1 ZNF189 MINDY1 SCYL3 ZHX1 THOC6 VEGFA KAT7 COQ5 ARPC5
ENSG00000212127 H2AC12 UBE3A EEA1 AC009133.4 C8orf44 ENSG00000240477 ENSG00000237054 DDX49 EXOSC4 ENSG00000229970 THRAP3 ANKRD50 ICMT-DT UBE2I GALNT11 RBM15 NBAS UQCC6 ENSG00000268133 SRP19 DAZAP1 TTC17 RPL3 CA13
TFRC NABP1 ENSG00000245322 BMI1 ZC3H4 ENSG00000270673 KRT19 ENSG00000265008 RACK1 TRDMT1 AIFM2 RAD23B MED19 CHST2 TP53 AC015574.1 ZNF300 AL161756.1 SLC25A5-AS1 ING4 SPAG7 SCAND3 TUBA1C KBTBD4 TMEM135
ETFBKMT N4BP1 ENSG00000226964 PSMA1 PTP4A1 OIP5 GLYR1 RRP1 BLOC1S1 SMIM15 NMRAL1 AC131235.3 ZBTB14 ARAF PTRHD1 SNORD27 DNPH1 LINC01364 HBP1 KNL1 ENSG00000215006 VPS45 MTMR2 C8orf88 TBC1D17
CCT2 EEF1G SLC35G1 ALDH1A2 FHL3 SDHAF1 SLC35A3 RALGDS ENSG00000272980 ENSG00000228393 LINC01923 AC008443.3 CRYBG2 TMEM41B THAP6 JPT2 CPSF7 LINC00501 RNFT2 PPP3CB EME1 ZBED6 CCDC90B ENSG00000257126 CLDND1-AS1
SLC25A36 SNRPEP8 ZBTB40 AHI1 AL133467.2 HNRNPF RPL31 PPFIA3 RPS15A RHOT1 VCPIP1 LINC01126 ALDOC ZNF616 UBE2E1 PFN1 SEPTIN11 RBM5 ARHGAP4 ADNP ENSG00000283117 PPP1CC ELAPOR2 KAT5 TK1
ENSG00000254829 ENSG00000224043 DCBLD2 AIM2 COA4 MIA3 UTP4 ZYG11A POLE2 MET NANOS3 LRRC46 BRME1 FBXO5 EMSY-DT METTL2B NRSN2 TM2D2 MLLT10 GMPR ATAD2 ZNF646 UBXN2A CDK11B HMGCR
SAV1 EMSY ENSG00000260170 SPRYD4 ENSG00000256742 ENSG00000141858 GET4 C1orf174 SHLD1 LINC01607 SPAG9 LMNB1-DT KHDC4 PICK1 CLASP2 AP003419.2 KMT5A CIDECP1 ATIC ZNF696 DDX39B-AS1 HM13 HSPA13 USP31 MIR6089
GABPB1 ARHGAP5 ENSG00000283515 RFC1 H2AC17 TMEM132D-AS1 DMAC2 GTF2I POFUT3 OS9 SLMAP GRAP2 LYSMD4 REXO2 BAD PPP3CB-AS1 ACO2 CAPNS1 ARHGEF2 AIG1 FADS2 ENSG00000265818 CSNK2A1 JPX HASPIN
MIR3681HG ZNF641 PRDM15 AC002310.2 RARA MIR2113HG TWF1 PPP2R5C PRPF3 ENSG00000213344 RORA-AS1 ENSG00000237021 GALC AP1M2 RBM14 COPS5 TMEM245 PCLAF YARS1 POLD3 PEX6 ZC3H11A NEK9 PSMC3 ENSG00000259319
OGFOD1 CEBPB-AS1 TXNDC12 SLCO1A2 UHRF2 SREK1 ENSG00000270330 CCDC9 C15orf61 XXYLT1 SPRED2 ENSG00000273596 LSM14A AL627171.1 SARDH ZNF711 CHEK1 ENSG00000224366 VPS52 ISLR2 ENSG00000271616 NKD2 THAP9-AS1 PPP1R12A-AS1 LINC01169
ANKRD17 TRNAU1AP EHD4 TRUB2 MRPL30 PUS1 TBPL1 GMDS MAGEC2 BANF1 IBTK TIGD5 FHL1P1 GLS AC112219.2 AL021878.2 LRRC28 DOLK MAIP1 DNAJB12 RMI1 SLC43A2 ZNF671 TMED1 UBR4
NAA10 RPL7 EEF1E1 PTPN23-DT DALRD3 DKC1 OR10AE3P PTK2 ATP6V1G2 SFT2D2 PAX8 NECAP1 ANKRD40 MPHOSPH10 PARK7 TMEM164 SLC39A4 NFIB CUTA ATP6V1G2-DDX39B GRK3-AS1 PAAF1 SMPD4 MPZL3 SLC33A1
CHCT1 ZFC3H1 SEPTIN7P11 CUL1 SGO2 KLHDC9 SNX1 PPM1D ANKRD24 HUS1 AGAP6 H3C13 MTX1 ENSG00000226912 RPL21P2 ANKRD10 PPP2R1B NME1-NME2 PSMD11 PALB2 SMIM29 HNRNPH2 SUCLG1 CDT1 ZCCHC10
NFX1 KLF16 DAP3 COG8 ATG10 RUSF1-DT ZC3H15 CSNK1D SENP7 AP000781.1 F2RL3 SNORD54 CAPZA1 ZNF821 ATF6-DT ZNF24 YTHDC1 AGPAT3 CCNG2 EZH2 AL645941.1 ENSG00000255568 MEF2C-AS1 SPAG8 PAK4
F11-AS1 LIN28B FAM20B RPN1 MTA2 LARP1 MYBBP1A HPCAL1 HP1BP3 AL121992.2 CAV2-DT TNFRSF1A ATXN7L3 NDUFC2 EIF2D RHCE CCZ1P1 SPPL2A CNTD1 RXRB HEMGN DEGS1 NDUFAF4 SNX5 CYTH2
USP24 AMD1 BLCAP ENSG00000277782 BUB1B RBM48 HPS5 ZFTRAF1 PPP2R1A AC016257.1 MBLAC1 TMEM203 SART1 UBE2Q2P1 NUS1 WDR12 LIAS BAG3 GABBR1 NR1D2 G3BP2 CNOT3 SPIDR AP000769.2 WEE2-AS1
RNVU1-28 ATRX TGFBR1 ENSG00000258465 AC087388.1 SEPSECS AC140725.1 TNRC6B SDCBP2-AS1 AC013726.1 ATF7IP RPL5 PRDM1 PHF19 ENSG00000226043 EPM2A IQCH-AS1 ARHGEF1 CLN3 LACTB2 LENG8 DSE LINC00964 ENSG00000245910 USP16
ENSG00000248925 AL031665.2 GTPBP8 ATP6V1C1 PMF1-BGLAP TBCK PIGL TFAP2A FOXM1 CLPX KPNA1 SMARCE1 NSUN5 RAP1GDS1 KLF3 ENSG00000269749 RPL11 CNIH3 RFC2 ENSG00000272647 HDAC7 PRR4 MED4 AC020659.2 RBM14-RBM4
SRSF10 GOPC LRBA NMU AIFM1 KDM1B MLF1-DT RBM12 CUL4B BAZ2B-AS1 RPS18 TRAPPC6B Y_RNA MTERF2 AC118553.1 PET100 HSD17B10 MED13 RN7SL346P MRPL48 SUMO1 ENSG00000256377 TMEM238 KLHL27 XKR9
FBXL13 UQCRB-AS1 LYPLAL1 AMN1 NCAPH2 ZNFX1 YWHAZ RAD51AP1 TBX18 ENSG00000228144 MPC2 OAZ1 CDK5RAP3 LINC01625 ENSG00000269054 SEPTIN1 RASGRP2 MRPS18B RBM10 INTS6 EIF4A2 DSCR4 FKBPL DCTN6 RBBP6
MARK3 PPIP5K2 FAM227B RPS24 GTF2H2C ENSG00000263809 ENSG00000256861 ZNF813 NUDT16-DT MYH9 PPP1R21 DDX39A AC021422.1 H2AC4 HIVEP1 EIF5A WDFY3 ATXN7L1 FAM120A SLIRP RIMOC1 COG6 ANKRD54 CDK1 ENSG00000273269
PWP1 ERMAP HIBCH DIP2B ENSG00000233836 CDC6 HELB UNC45A METTL3 APTX CLTC RNPS1 XPC ENSG00000257921 MGST2 SUGT1P4-STRA6LP PDCD6 TSLIG3B HBS1L TNRC6A TRIP11 GIT2 NUP35 PPP1R15B MAP1LC3B2
TRAPPC8 CSRP1 PDE3B PPIA OXA1L-DT KIDINS220 STK3 AFG1L TRA2A PIP5KL1 RPAP1 LOC101929408 SNX9 CHD2 SNX24 LINC01524 H4C11 DNAH8 DGCR8 ZMAT1 OGT ZSCAN16-AS1 SDE2 COX7C GTF2B
KDM4C RPL6 MAU2 AL049780.2 HDAC2 RSRC1 ENSG00000235513 DRC4 MMP11 LENG8-AS1 DOCK8 HNRNPUL2 LOC105379327 CAT CENPL USP54 Z93241.1 MIR4766 ZC3HC1 CLDN14-AS1 AL033528.2 LMO4 NGDN TMED10 ENSG00000225511
ENSG00000245958 CDC42EP1 SRSF6 TRAP1 TCF12 TMEM79 RANBP2 DGKA LOC100505942 ACP2 MTDH FAM199X ENSG00000250752 CHIC1 NCSTN TRAK1 PTGR3 ENSG00000258777 MINDY2 DDB2 PLEKHM1 DEPDC5 MIR320A RAB5A TMEM131
ANKRD17-DT STAG2 TAF1D ARL6IP6 NET1 GID8 ZFP36 MIR3913-1 GTF2H1 ILF3 CCDC74A AL109614.1 WDR62 IER5 ENSG00000233170 KLK15 ALG10 SRSF5 SMC2 MEF2D ORC3 MIR5188 SEC31A PFKM EHD1
ENSG00000273654 ENSG00000261423 RO60 PPT1 PMF1 ZWILCH MMS22L CHKB-DT TOR1AIP1 PLXND1 ELL UXT FAF2 BANCR DCTN5 TRAPPC1 FBXO9 ARHGDIA ANKRD37 AC145285.6 ATG5 KRIT1 AC044849.1 RNVU1-27 MFN1
C2CD2L PEX19 ATP6V0C GGA2 SLC2A1 PISD WDR83 KCNH2 PPP1R8 ENSG00000237753 SREK1IP1 JMY RNH1 ENSG00000267905 ZBED8 PTBP3 CAP1 PHF14 AC126773.6 PTDSS1 ITFG1 MAGEC1 MMADHC PRPF40A EOLA2-DT
NDUFV3 NUP98 COX20 PPP1R12A INO80C HECTD4 FECH BRAT1 ANKIB1 THRB LRP10 ALG10B KIAA1143 SHC1 QNG1 ENSA MBD4 NDUFAF8 TP53RK GLOD5 STRN4 ENSG00000262633 SNHG16 PGGHG MOV10
GIPC2 UFC1 MKRN3 NUBP1 AC106028.4 PPP4R2 ZNF551 CPEB2 ENSG00000247199 ATP6V0A1 NUP62 H2AC7 AC074044.1 BEND3 DDX42 CITED2 SLC25A19 FOXRED1 HNRNPA0 MED28 POGZ EDF1 SEC22B SECISBP2L MORF4L2
SNORD49A PPM1B TBCC RPL4 SYNCRIP AP004609.3 CAND2 LOC105379311 CENPU DDX21 TMEM184B RPS4XP16 BTF3 CASC9 ECE2 SLC30A6-DT AZIN1 SERPINB6 AC078846.1 EIF2AK3-DT AC005229.4 CCDC80 NDST2 ZSCAN12 ZNF778
ASPSCR1 C9orf43 AC012456.2 ZNF444 NPM1 RPL39 ETV2 MAP1A ZDHHC5 CRYZ MCRIP2 DPP3 HSPH1 PCSK7 LBH ZNF891 RPL13 ENSG00000257303 MTA3 LCA5 LIN9 MAFTRR ZFHX2 DNTTIP2 GOLM2
ISY1 FADS1 BCL7C ENSG00000261549 CAPZA2 VCPKMT MRPL36 BTN3A2 MICALL2 XRRA1 ZNF48 IPPK MAML3 MTHFS DMC1 PRPF31 APBB2 HIRA ZSCAN26 ACTR2 C2orf92 IFT80 TAF9B ENSG00000279579 ZNF282
REL-DT NVL ENSG00000258017 TUBGCP3 ING3 ATP5F1A TIMM23 SLC35D1 ZNF311 RPL8 CCDC7 PRKAB2 LYL1 COMTD1 NFIX TTC39A USP21 RTBDN SCG3 CPAP KDM2A CORO1A ENSG00000273537 DHX36 NACA
MIR22HG CBX6 ZNF274 ZNF655 CEP44 RPAP3 BCCIP DENND3-AS1 ARK2N MRPL9 PIPOX ENSG00000256825 GTF2IP12 GLMN ZNF134 DHX9 SNW1 PRSS29P RPRD1A HNRNPDL MINDY4 RAB12 WARS2 ENSG00000265257 OIP5-AS1
ENSG00000105793 SORD2P UQCRC1 ZNF391 AC114271.1 ZNF426 COX7B BRCA1 AP4S1 RN7SL181P ZEB1 MPHOSPH8 AL590714.1 COPE TARDBP SRRT ENSG00000224063 LINC01629 NHLRC2 SND1 ENSG00000229766 MEMO1 HSP90AB1 ENSG00000259164 SELENOF
TSC22D4 POC1B-GALNT4 AP001412.1 MYSM1 PARP2 KDM2B MKKS ATP2C1 TSLIG1 RDH13 ENSG00000261761 STAG1-DT RAB14 PCNX4-DT RPL23A CWC15 VASP SSR4 RNU6-299P PAK1IP1 LRRC37A3 ZNF614 LOC105372430 ZNF561-AS1 AC005342.1
PSMD12 FOXO3 BLOC1S6 ENSG00000244879 TEFM AC068205.2 SGO1 AC005291.2 CHD9NB ENSG00000255339 PAQR9-AS1 TIMM44 KEAP1 SEPTIN7-DT NFIA CAAP1 MFF-DT KLHL21 OARD1 SLC35G2 ZNF358 CSRNP1 AP001432.1 ACTR3B OBSL1
ATP23 ZFPM2 ENSG00000205794 ZNF414 SNRPD3 PIN1-DT EMC2 RPL7L1 RAB3GAP1 MIR574 KIF15 DBT ZMYND8 NMNAT1 ZNF654 ZFP91 IPO11 MINDY2-DT IL4I1 TSLIG2 TRMT1 MARVELD1 TET3 ARF4 TSKU-AS1
TYK2 MYB CCNI ORAI3 ALG5 PSMD4 MBOAT7 H2AZ2 FANK1 ETV3 MBD1 CASC3 GTF2IRD2P1 MDN1 YJU2 RNF138 ENSG00000228791 NR2F2 AC106028.2 PTPA PRPF8 DAXX ENTPD6 ANKRA2 SARNP
RPRD2 NT5C3A BICRAL AOC1 PRKAR1B LRRC58 CCNL2 ENSG00000228624 GNG4 TF ATG4B PCBP1-AS1 SNORA9 LOC100288637 UCP3 HSPA4 UHMK1 ARFIP1 SMDT1 BCL7B TZMP1 CHD9 FNBP4 MLX C12orf60
SIRT1 SCARNA16 GTF3C1 TMEM59 PAXBP1 GGT1 AP005328.1 HPS4 PRSS16 RTF1 PPP4R3A PFDN4 TTK H3-3A CSE1L-DT AC242426.3 FAHD1 SNORD58B ENSG00000282988 LOC107985532 RNF5 TMEM50B ENSG00000231770 ENSG00000268400 NDC1
EXOSC8 GSR SEC62 UBE3B CNOT1 SMTN C11orf58 ENSG00000233547 RRP9 PIK3CA RHEB TMEM255B FAM117B DLG2 INTS7 ENSG00000226853 GLB1L2 AKT1S1 PIK3CA-DT ENSG00000277072 RMDN1 HIKESHI ENSG00000272525 ZNF165 LMAN2
MESD NEBL SLC39A10 ENSG00000223804 SRSF11 ENSG00000170919 WDR77 MCM2 RABEP1 LINC01816 AC243585.2 ENSG00000268750 TOMM6 ENSG00000259349 MDM2 ENSG00000274430 DYRK1A SH3GLB1 PSTK SUPV3L1 CGGBP1 NOP58 ARID4B MKRN1 ZMYM3
HKDC1 VPS28 TAF13 EIF3L FLJ13224 AKAP9 WDSUB1 CDK13 UCHL5 SHLD2P1 MIR4733HG ENSG00000279988 CHID1 METAP1 RNA5SP467 VEZT POU2F1 PANK3 MAPK3 SWT1 PEDS1 GNL1 PHPT1 FMC1-LUC7L2 DNAL1
RTN4IP1 PGP ZNF764 GLYCTK MTHFD2 C7orf25 WDR53 TYW3 LDB1 GOLIM4 DHX33 CUL4A TSEN34 PPP1CB AL353708.1 TMX2 XRN2 KANSL2 C11orf71 SLC25A6 LINC03014 SPRED1 ANGPT1 ATOX1 HES4
ZNF268 THTPA EWSR1 IVNS1ABP WRNIP1 AC022098.4 SEPTIN7P13 RYK BNIP2 BRSK1 FANCM ENSG00000277108 MPI MTMR12 CENPO TMEM116 MCPH1-DT PTOV1 NCOA2 EFCAB7 CARF TNFRSF14 POLR2J3-UPK3BL2 WDR83OS ENSG00000169093
PRKCE UTP15 SLC35F5 CDC45 MDH1B SAR1B ABHD10 PRPSAP1 LRRC41 LDAH CTNND1 LIN7C NFIC CYRIA ZSWIM7 ATP6V0A2 SAFB MTBP KARS1 LRP6 LINC02572 C19orf38 ATXN7 MASTL GLUD1P3
ZMYND12 NDUFS1 ENSG00000267990 FRG1-DT ZC3H7A COPS4 CCDC124 PIN1P1 TSPAN17 AC103702.1 SPATS2 SUSD1 TRA2B DOHH FBXO24 CFB ENTPD1-AS1 DYNC1LI2-DT AL022157.1 RPLP0 ALKBH1 EIF2S3 ENSG00000259786 PICALM SNX8
SYF2 RPL14 DDAH2 ZNF574 CSTF3 MAP3K7 USP47 TIMM22 ISG15 SVBP BTNL12P ENSG00000258101 CNBD2 U2SURP-AS1 TMEM161B-DT BMS1P4 USH1C TCFL5 DNMT3B ENSG00000215154 AKIRIN2 NDUFS2 TTC31 ENSG00000267518 TRMT11
ATG12 SPSB1 TNKS2 MED25 CLIP1 GPATCH8 METTL25 TNPO1 ENSG00000282508 KDM3A ALDOA SMIM30 ACER3 LINC00668 ENSG00000246560 PRXL2B SRSF7 APOLD1 ENSG00000239985 C22orf46P ZMAT5 ENSG00000256646 MIR3143 MIR4659B COX5A
TMEM268 GNL3L RPL37 KBTBD8 EBAG9 ENTR1 DSG1-AS1 SOCS7 ENSG00000272994 ENSG00000269921 SRA1 TPM4 BBX SERPINE1 USP46 LAMTOR5 ENSG00000181135 KCTD19 ZDHHC20 LRRC8A PA2G4 PGBD4 ENSG00000260498 RAB30 AC004771.4
PHF11 GPBP1L1 SCAF11 KLLN ENSG00000223473 MEPCE AP2B1 MYNN INTS10 DXO TBC1D2 MCM4 RUFY3 SCAF8 CLCN7 B9D2 ENSG00000249819 FOXL2NB RFT1 ELOVL1 GEMIN6 RBM3 NFATC1 WWP2 TMEM272
SETD3 MLXIPL MKRN2 CCDC171 PRORSD1P ATL2 TAOK2 ZNF263 EPCIP-AS1 LYSMD3 ATP5F1E ZNF717 RWDD2A POLH NFYC KIF20A GTF3C3 PABPN1 CERT1 TMEM167A PDHB ZNF408 LATS1 RNA5SP478 SLC22A4
YAE1-DT DDX51 MRPL1 PYM1 ENSG00000256966 CSF1 MARCHF7 COX19 RNU6-841P MAGIX BUD23 UBE2Z IFT74 CISD3 SPDL1 TLCD3B MTIF2 GGA3 STK11IP ARID4A UBC TTC23 TMEM94 AC026191.1 USF2
BCL2 ZNF22-AS1 NEAT1 AXL SMG9 RHNO1 ABHD13 ENSG00000229927 LSM1 MIR4733 SUGT1 FGD2 RIF1 RABL6 ENSG00000187172 METAP2 RBM22 ENSG00000233825 FUT4 RAD23A ATR HMGB1P33 ADGRG1 PIGS CBX5
MRPS34 LSAMP-AS1 SASS6 AGPS-DT CUL7 GPS2 INTS6L-AS1 ZNF780A ARFGEF2 RBM27 RNU11 NDUFB11 ZNF343 ENSG00000273734 ENSG00000275674 ZNF785 TCERG1 IL20RB ENSG00000253394 AC127002.2 PEX11B CASP2 ELF2 LDLR SUMO2
SP6 ENSG00000258446 MRPS30-DT ENSG00000224467 PRR13 SEPTIN7 SNORD46 RBSN RBBP4 TBC1D10C CLIC1 SPATS2L TFPT TNKS THOC7 LRG1 FLOT1 DLG1-AS1 ADGRL1 ARID1B INTS9 COMMD9 INTS6-AS1 LOC124904701 PKN2
GGA1 KCTD3 UCP2 AC008083.2 ERMP1 CCDC174 DARS2 CYB5D2 CAMK2N1 NNT AL137856.1 BCLAF1 ABI1 TVP23C-CDRT4 OVCA2 SRSF3 PSMD14 LINC01694 AC090527.3 SEC14L1 STRN3 RGL1 DDX54 SCYL1 MIR933
AC073957.1 IST1 GCK AP3S1 RPL35A SNORD25 RELCH MZF1 ATG13 POLDIP2 PDIA3 TPMT WDR76 CIAPIN1 ACBD5 WDR4 PEMT HIBADH CCDC136 ENSG00000271849 TNFRSF8 ANKLE2 ENSG00000279859 PNPO KPNB1-DT
PPP2R5CP MED27 CCNT2 RNVU1-14 CTNNB1 HSPA8 DHX8 ENSG00000278922 NDUFS3 ATE1 LINC00383 ENSG00000270316 XPO6 CMTR2 RPL23AP79 SCARB1 SART3 OTUD4 ENSG00000267179 FBXL19 MIR4458HG C19orf48P FSD1 H2BC8 YDJC
PLEKHM3 TSC22D2 VMA12 ARHGAP25 STX18-AS1 ANKRD13C-DT AC015795.1 LMF2 DDX55 DKKL1 KLF6 CARD8 DYNLT3 SSR4P1 ZFP36L1 TTC13 CELSR3 RPH3AL STUB1-DT CWC22 HEY1 YIPF3 ENSG00000224505 RPL7A SUGT1P4-STRA6LP-CCDC180
SYT12 ECSIT ENSG00000272772 UBE2S RNF19B SYT10 PCGF3-AS1 THUMPD3-AS1 PIGV UMPS AC023347.1 SUMO3 STK4-DT ENSG00000263020 CASZ1 ENSG00000261427 RNFT1-DT KLHL22 FZD1 RCCD1 FEM1A ZNF175 HNRNPK WDR33 RABGGTB
ENSG00000260000 UBAP2L NBPF11 INTS2 AQP7 ENSG00000272663 MTPAP CAPRIN1 TUT4 SLC10A3 AC130343.2 MIR4645 SLC35A4 ACOT13 NCOA5 DNAJC30 YY1AP1 SVIL-AS1 GMEB1 PCDHGA3 HAGH RNA5SP89 ENSG00000273677 PFDN2 FTL
ENSG00000256843 PSMC1 SAMM50 OXSM ENSG00000200084 MYLK3 SETD1B HAPLN2 PSMC5 CLCF1 AL031600.2 EEF2K C21orf58 HOXB4 EME2 AGO1 SCN9A KHDRBS1 ENSG00000269026 POP4 MED28-DT TSEN15 SF3A2 ENSG00000258568 PEX12
SDF4 MRPL32 UBAC2-AS1 TYW2 ENSG00000267598 SUCO KAT6B MRPL37 FARSA ATP5PB NAA50 ZNF587B NPHP3-ACAD11 PAPOLG UPF2 THBS3 COX8A KMO TBCD ZNF692 AL133551.1 ENSG00000228274 ENSG00000271853 ARFGAP3 ZNF776
LEO1 NOM1 NUP153 ENO1-AS1 SLC39A9 NRDE2 ZNF581 PPP2CA SPG11 MEIS2 ITGA2B SNX2 NLRP1 PPP4R3B-DT HADHB AGPS CNTROB MGST3 ZFAND3 TRIP4 COG1 PSMC2 SIX5 RNU4-2 ENSG00000279691
GATAD1 DYRK4 BX323046.1 AC091271.1 TMBIM1 MTCH1 ENSG00000272195 NUP155 DCAKD ENSG00000283142 SRRM2 PCID2 FKBP3 ZNF649 PDP1 ACP1 MSLNL AL137802.2 ENSG00000244573 H4C12 ENSG00000278773 POLR3B ZKSCAN5 UBB SEC11A
CERS6 SLC25A14 PURA GLA UBQLN2 JSRP1 RPL28 CDC123 SYT5 NDUFA9 NR1H2 ICA1 FAM220A CFDP1 ENSG00000224616 LOC124904631 WDR6 FUOM UTS2B PGM3 H2AC8 ORMDL2 SC5D AC007250.1 GRPEL2
KPTN SLC38A2 G2E3-AS1 ZNF514 SHROOM1 NFKBIA ENSG00000272645 ARHGAP6 UBE2M DGKZ VPS13B LINC00689 ENSG00000273015 ZNF317 ZNF718 IP6K1 SINHCAF ARID1A PIAS2 KBTBD2 PNCK LOC100289230 LINC02271 AC127024.2 ZEB2
USP1 QRSL1 MCMBP ACTL6A ZNF770 BDP1 TSLIG3C NBPF12 NUMBL ATF6B TBC1D13 NSMCE1-DT RPS6 MAP3K5 ANXA2 MANF INTS6L HECTD2 HSPBP1 ANAPC7 ADAP2 WASH3P ENSG00000253320 LRRC40 SPINT2
FUNDC1 MED21 STAT5B RAB28 AC079305.3 DES BX255925.1 MMACHC WBP1 TXNRD2 DHX35 PSMF1 SMG7 PWWP2A BCKDK RBM27-POU4F3 PCF11 NOC2LP1 ENSG00000248334 LINC02453 ENSG00000268364 MRPL50 CNOT2 ZBTB35 C1D
UBE2Q2P13 CYTH1 RILP ENDOG ENSG00000279423 AC020922.4 SNAPIN TRIAP1 ADO ANKRD36B RPS4X AL357314.1 AKR1A1 ARMH3 CCDC88C TMEM39A SLC24A1 CISD2 SMARCA4 REDIC1 RPS3A KLHL12 SSX3 PARP1 ZNF236
GTF3C6 ENSG00000272146 UNK FBXL18 ICE2 BBOX1-AS1 IFRD1 AFMID ENSG00000225055 PIGC ENSG00000267140 RPL17-C18orf32 MIR4453HG MRPL17 RNU2-4P ENSG00000251504 ENSG00000231160 CIB2 SUCLG2-DT EXOC4 MAPRE1 LOC105376944 HYCC2 DPAGT1 CCDC83
GNPDA1 LINC00641 ZBED11 ZBTB44 TUFM ZBTB37 KIF20B ACAA2P1 TMX2-CTNND1 ENSG00000159216 RPS7 ACACA IPO8 CERS4 RPL21 GAD1 POGLUT1 CHCHD5 INKA2 PTCD2 ZNF484 XTBD1 SEPTIN7P9 ASCC3 ENSG00000234629
ENSG00000267002 ENSG00000279879 ENSG00000176124 GORAB SUZ12 MAP2K4P1 LACTB2-AS1 PCBP1 ATP5MF CEP135 MAP7D1 USP3 ZNF580 KLF13 VPS26C GTF3C5 TPK1 SAMSN1 POLR1C HMGXB4 BKGD CYB561 ME1 ZKSCAN4 TMEM161B

Factor: NFRKB (nuclear factor related to kappaB binding protein)
